# immunoglobulin complex

Organism: Canis lupus familiaris
Source: Gene Ontology annotations
Aspect: cellular component
Evidence codes: IBA biological aspect of ancestor

A protein complex that in its canonical form is composed of two identical immunoglobulin heavy chains and two identical immunoglobulin light chains, held together by disulfide bonds and sometimes complexed with additional proteins. An immunoglobulin complex may be embedded in the plasma membrane or present in the extracellular space, in mucosal areas or other tissues, or circulating in the blood or lymph.

Genes annotated directly: part of, IBA (114):
- A0A8I3S6P2
- A0A8I3NMZ3
- TRDV3
- A0A8I3Q3A7
- A0A8I3Q7F6
- A0A8I3PZI8
- A0A8I3PNK5
- A0A8I3PZK4
- IGKV4-1
- A0A8I3Q0R2
- A0A8I3MZ69
- A0A8I3Q2N2
- A0A8I3PA43
- A0A8I3S2T4
- A0A8I3PHA1
- A0A8I3PHJ0
- A0A8I3RX63
- A0A8I3Q4J6
- A0A8I3NC81
- A0A8I3MEB8
- A0A8I3NMC5
- A0A8I3PR59
- A0A8I3MKK6
- A0A8I3PMW7
- A0A8I3S5Q7
- A0A8I3PYZ4
- A0A8I3MJ04
- A0A8I3QGF6
- A0A8I3PQG9
- A0A8I3NCC9
- A0A8I3PXF0
- A0A8I3S2F7
- A0A8I3SBH7
- A0A8I3Q548
- A0A8I3PT34
- A0A8I3P8G0
- A0A8I3PBW9
- E2RGQ8
- A0A8I3PQG0
- A0A8I3PIH8
- VPREB1 (V-set pre-B cell surrogate light chain 1)
- A0A8I3PV77
- LOC612180 (immunoglobulin lambda variable 1-40)
- A0A8I3RZG8
- A0A8I3PV57
- A0A8I3Q1P0
- A0A8I3PQI2
- A0A8I3QLC2
- A0A8I3PQH6
- A0A8I3PV73
- E2RMZ5
- A0A8I3S5D2
- A0A8I3Q2A2
- A0A8I3QLE3
- A0A8I3PZT7
- A0A5F4DJ18
- A0A8I3PPR0
- A0A8I3Q8T5
- TRAV40
- A0A8I3PVD6
- A0A8I3RQ40
- A0A8I3PCW8
- A0A8I3S6H2
- A0A8I3PAT1
- A0A8I3PGV7
- A0A8I3SCG6
- A0A8I3Q4H6
- A0A8I3PU84
- A0A8I3Q448
- A0A8I3QQH7
- A0A8I3QPN8
- A0A8I3Q7D6
- A0A8I3Q3W5
- A0A8I3PLY5
- A0A8I3Q2Y7
- A0A8I3PA04
- A0A8I3PEY3
- A0A8I3PEJ6
- A0A8I3PWU2
- A0A8I3PD52
- VPREB3 (V-set pre-B cell surrogate light chain 3)
- A0A8I3Q3V1
- A0A8I3QTA1
- A0A8I3PJA3
- A0A8I3PU30
- P01618
- A0A8I3PJU2
- A0A8I3PLF8
- A0A8I3P8D5
- A0A8I3Q3I3
- A0A8I3PC17
- A0A8I3S5Z5
- A0A8I3QAN0
- A0A8I3NBQ9
- A0A8I3PCJ6
- A0A8I3QKP2
- A0A8I3PZP2
- A0A8I3Q1A0
- A0A8I3PGR6
- A0A8I3MKN6
- A0A8I3NLE9
- A0A8I3PNA9
- A0A8I3PZJ6
- A0A8I3S5N2
- A0A8I3S747
- A0A8I3Q2U3
- A0A8I3Q1C8
- A0A8I3NXZ7
- A0A8I3PWL5
- A0A8I3Q2Z3
- A0A5F4BYG2
- A0A8I3Q2E3
- A0A8I3NC47
- A0A8I3S6I5

Further genes annotated to more specific terms (13):
- A0A8I3NRC4
- A0A8I3P2N6
- A0A8I3P2V1
- A0A8I3PJN5
- A0A8I3S934
- CD79A (CD79a molecule)
- CD79B (CD79b molecule)
- IGHM
- JCHAIN (joining chain of multimeric IgA and IgM)
- LIME1 (Lck interacting transmembrane adaptor 1)
- P01874
- PIGR (polymeric immunoglobulin receptor)
- SYK (spleen associated tyrosine kinase)

Identifier: GO:0019814
Parent terms: is a protein-containing complex
Child terms with annotated genes: B cell receptor complex (4); immunoglobulin complex, circulating (9); IgA immunoglobulin complex (2); IgM immunoglobulin complex (3)
